Organism: Homo sapiens
Source: Harmonizome dataset GeneRIF Biological Term Annotations
Set type: biological term
Association: gene-biological term associations from literature-supported statements describing functions of genes
Measurement: association by literature curation

Genes (63):
ABCC1, ABCC2, ABCG2, ADAM9, ADAMTS13, ANGPTL4, APOA1, APP, AQP1, ARRB2, AURKB, CALR, CAPN2, CD247, CD82, CENPE, CES1, CLRN1, CNR1, CRYAA, CRYAB, CRYBA1, CRYGB, CRYGD, CX3CR1,
CXCL12, CXCR4, DAOA, ECT2, ENTPD3, FFAR2, FFAR3, FLG, GJA3, GJB2, HMGCL, HTR3A, ITGAL, KIF22, KIR2DS2, LPL, LTF, LYN, MAOA, MIR184, PITX3, PPARG, PPARGC1A, PRKCI, PSEN1,
PSEN2, PTGS2, RAC1, RDX, SACK1D, SLC4A1, SLC6A1, TAP1, THBS1, TIMM10, TIMM9, TNKS, TNKS2

Gene list: polar
